Organism: Homo sapiens
Source: ChEA3 tissue library, liver
Content: genes co-expressed with the factor in samples of this tissue

Co-expressed genes (300):
FAM30B, TRBV28, H1-6, ZC3H11B, PGBD4P1, PLAAT1, ROPN1L, RP11-578F21.9, RRM2P3, CAPN11, CXCR2P1, TPT1P4, FTH1P20, RP11-1180F24.1, TNNC2, METTL21EP, RARRES2P4, AC097711.1, TMSB4XP2, GP5, FKBP1C, LOXHD1, AC007906.1, AF146191.1, GSTA6P,
TREML1, ALOX12, AP000705.8, LY6G6F, MPL, NCBP2L, ZNF271P, RGS6, RP11-550F7.1, RP3-399J4.1, LSMEM1, GLYATL1P1, PF4, GLYATL1P2, INKA1, ARMC3, CPNE4, DAMA-236L13.19, OR2B6, RP11-420K14.3, NRGN, ZNF185, CCDC175, RP3-370M22.8, CMTM5,
FAM30C, F13A1, SKAP2, RP11-628J14.1, OR2B2, CCT6A2P, RP11-142C4.4, ELOVL7, PTCRA, CLK3P2, CATSPER1, GP1BB, MPIG6B, RP11-349N19.2, RP11-142C4.5, PXT1, SVIP, RP11-324H7.1, KIF2A, LINC02694, ACRBP, TRAPPC3L, ITGA2B, PIP4P2, RPL23AP7,
LIMS1, RP11-179A10.2, RP11-599B13.6, CYP2F2P, AC006116.22, TRAPPC1, MAX, CD226, GNG8, GRAP2, MIR1199, GPX1, LY6G6D, TMEM40, SELP, DNAAF19, ARPC1B, TRBV7-5, TRBV7-3, SH3BGRL, HMGN1P6, HNRNPA1P40, SPX, TLR5, TM6SF1,
OR2L13, GP9, PPBPP2, BEX3, SCGB1C2, RGS10, ACCSL, OTOGL, RNF212B, CA5AP1, RP11-420K14.2, TUBA8, RABGAP1L, ELOBP1, CTD-3092A11.1, CFAP161, DDX11L2, GUCY1B1, RAB37, STMP1, RSPH14, CCT6A3P, PPBP, MAP3K7CL, AP1S2,
ATL1, SH3BGRL2, MARCKSL1P2, CAMTA1, RAB4A, SNAP23, PDE6H, TRPC2, RP11-421K23.1, HACD4, CCL5, SLC18A2, GP6, RP11-578C11.2, ZFAND1, UBXN11, BEND2, ITGB3, C12orf76, GPX1P2, SMPD4P1, BPIFB3, JSRP1, AGBL5, GPR55,
RP11-1217F2.9, H3P36, RP1-34B20.4, ZNF365, ENKUR, PTP4A2P2, CCDC7, PF4V1, PTGES3L, FRMD3, VAMP7, CPNE5, H2AC6, PLEKHA8P1, DGKG, AL356053.1, SLA2, ANKRD55, CARD19, TMEM91, GCOM1, LY6G5C, EGF, RP5-1055C14.6, GP1BA,
MFSD1, TP53TG3D, RPL23AP37, WHAMMP2, CTD-3214H19.16, DYTN, RAB33A, RP11-756P10.3, GFAP, MED12L, NIPSNAP3B, CAVIN2, SCFD2, M1AP, VN1R110P, GLA, GNG11, MTURN, ENPP7P10, DNM3, FAM81B, AP000580.1, PRUNE1, SEC14L5, SNN,
P2RX1, AKAP19, NT5C3A, MARCHF2, PRKAR2B, ASS1P1, ZGLP1, FTH1P7, EFHC2, TRAPPC2, OST4, OFCC1, CYP2F1, MYZAP, E2F6P4, PMS2P4, TRBV5-4, SEPTIN7P7, WHAMMP3, WFDC3, MMD, SMIM5, KCNA3, OR2L1P, AC006116.14,
PCP2, FTH1P8, DNAH12, PRTFDC1, RARRES2P1, PRR29, ZNF385D, ZMYND12, LGALS12, NT5C3AP1, LMOD3, DRC7, ACSBG1, DDX11L1, ACER2, LTA, RSPH9, PTGS1, DYNLRB1, NAT8B, BANK1, P2RY12, GGTA1P, GNAZ, VEPH1,
LYPLAL1, ARHGEF9, SCGB1C1, TRBV7-4, LY6G6E, CARD16, LANCL3, NDUFAF4P3, TMC1, AP003068.18, RP11-798K23.5, PIP4K2A, ANO2, DIMT1, CETN4P, TTC33, MLH3, PVALB, CIDECP1, PCNP, CASP5, MORC1, PARVB, AC093616.4, ARHGAP18,
AQP10, PSTPIP2, ITM2A, THEM5, UBE2L5, TUBB1, GPSM3, GJD2, HPSE, TMSB15A, C7orf25, TRBV7-2, ESAM, CAPZA2, TEX9, IFI27L2, CRBN, C22orf15, PLA2G12A, GRK4, RTN2, TAGLN2P1, NEXN, TZMP1, GRM6

Transcription factor: POU4F2 (POU class 4 homeobox 2)
